GO term: cytoplasmic ubiquitin ligase complex
Species: Canis lupus familiaris
Database: Gene Ontology annotations
Description: A ubiquitin ligase complex found in the cytoplasm.
Identifier: GO:0000153
Parent terms: is a ubiquitin ligase complex; part of cytoplasm
Child terms with annotated genes: ER ubiquitin ligase complex (5); VCB complex (3)
Aspect: cellular component
Evidence codes: IEA electronic annotation

Genes annotated directly (3):
- HDAC6 (histone deacetylase 6): part of, IEA
- PLAA (phospholipase A2 activating protein): part of, IEA
- VCP (valosin containing protein): part of, IEA

Further genes annotated to more specific terms (8):
- VHL (von Hippel-Lindau tumor suppressor)
- OS9 (OS9 endoplasmic reticulum lectin)
- ELOB (elongin B)
- HERPUD1 (homocysteine inducible ER protein with ubiquitin like domain 1)
- A0A8I3N2M5
- ERLEC1 (endoplasmic reticulum lectin 1)
- UBE2J1 (ubiquitin conjugating enzyme E2 J1)
- FAM8A1 (family with sequence similarity 8 member A1)
